Organism: Mus musculus
Source: miEAA, miRPathDB GO Molecular function mature

microRNAs (4):
- mmu-miR-1a-3p
- mmu-miR-206-3p
- mmu-miR-222-3p
- mmu-miR-33-5p

microRNA set: nuclease activity
